# Hematopoietic stem cell-derived monocyte, Bone

Organism: Mus musculus
Source: CellMarker 2.0
Tissue: Bone
Condition: normal

Marker genes (2):
- Ccr2 (C-C motif chemokine receptor 2): experiment (PMID 31907410)
- Ifitm3 (interferon induced transmembrane protein 3): experiment (PMID 31907410)

Papers: Erythromyeloid progenitors give rise to a population of osteoclasts that contribute to bone homeostasis and repair. Nature cell biology 2020 (PMID 31907410)
